Disease: Leukoencephalopathy
Species: Homo sapiens
Database: DisGeNET, all sources
UMLS: C0270612
Class: Disease or Syndrome

Score 0.3 or more (11):
- CSF1R (colony stimulating factor 1 receptor)
- COL4A1 (collagen type IV alpha 1 chain)
- TYMP (thymidine phosphorylase)
- SCP2 (sterol carrier protein 2)
- APP (amyloid beta precursor protein)
- RHOA (ras homolog family member A)
- DPYD (dihydropyrimidine dehydrogenase)
- MTHFR (methylenetetrahydrofolate reductase)
- MTR (5-methyltetrahydrofolate-homocysteine methyltransferase)
- SPP1 (secreted phosphoprotein 1)
- TCN2 (transcobalamin 2)

Score 0.1 to 0.3 (82):
- BDNF (brain derived neurotrophic factor)
- CDKN1B (cyclin dependent kinase inhibitor 1B)
- NOTCH3 (notch receptor 3)
- DARS2 (aspartyl-tRNA synthetase 2, mitochondrial)
- EIF2B2 (eukaryotic translation initiation factor 2B subunit beta)
- EIF2B1 (eukaryotic translation initiation factor 2B subunit alpha)
- EIF2B4 (eukaryotic translation initiation factor 2B subunit delta)
- CLCN2 (chloride voltage-gated channel 2)
- DARS1 (aspartyl-tRNA synthetase 1)
- POLG (DNA polymerase gamma, catalytic subunit)
- EIF2B5 (eukaryotic translation initiation factor 2B subunit epsilon)
- RPIA (ribose 5-phosphate isomerase A)
- SNORD118 (small nucleolar RNA, C/D box 118)
- NDUFS1 (NADH:ubiquinone oxidoreductase core subunit S1)
- NDUFV1 (NADH:ubiquinone oxidoreductase core subunit V1)
- HTRA1 (HtrA serine peptidase 1)
- TYROBP (transmembrane immune signaling adaptor TYROBP)
- PLAA (phospholipase A2 activating protein)
- NDUFAF3 (NADH:ubiquinone oxidoreductase complex assembly factor 3)
- CLN6 (CLN6 transmembrane ER protein)
- VPS11 (VPS11 core subunit of CORVET and HOPS complexes)
- GJC2 (gap junction protein gamma 2)
- L2HGDH (L-2-hydroxyglutarate dehydrogenase)
- NUBPL (NUBP iron-sulfur cluster assembly factor, mitochondrial)
- COA8 (cytochrome c oxidase assembly factor 8)
- EARS2 (glutamyl-tRNA synthetase 2, mitochondrial)
- NAXE (NAD(P)HX epimerase)
- AUH (AU RNA binding methylglutaconyl-CoA hydratase)
- COX6B1 (cytochrome c oxidase subunit 6B1)
- COX8A (cytochrome c oxidase subunit 8A)
- COX10 (cytochrome c oxidase assembly factor heme A:farnesyltransferase COX10)
- HMGCL (3-hydroxy-3-methylglutaryl-CoA lyase)
- LAMB1 (laminin subunit beta 1)
- MT-ND1 (mitochondrially encoded NADH dehydrogenase 1)
- MT-ND2 (mitochondrially encoded NADH dehydrogenase 2)
- MT-ND3 (mitochondrially encoded NADH dehydrogenase 3)
- MT-TN (mitochondrially encoded tRNA asparagine)
- MT-TS1 (mitochondrially encoded tRNA serine 1 (UCN))
- NDUFA1 (NADH:ubiquinone oxidoreductase subunit A1)
- NDUFA6 (NADH:ubiquinone oxidoreductase subunit A6)
- NDUFB3 (NADH:ubiquinone oxidoreductase subunit B3)
- NDUFB9 (NADH:ubiquinone oxidoreductase subunit B9)
- NDUFB10 (NADH:ubiquinone oxidoreductase subunit B10)
- NDUFS2 (NADH:ubiquinone oxidoreductase core subunit S2)
- NDUFS3 (NADH:ubiquinone oxidoreductase core subunit S3)
- NDUFS4 (NADH:ubiquinone oxidoreductase subunit S4)
- NDUFS6 (NADH:ubiquinone oxidoreductase subunit S6)
- NDUFS8 (NADH:ubiquinone oxidoreductase core subunit S8)
- NDUFV2 (NADH:ubiquinone oxidoreductase core subunit V2)
- NFE2L2 (NFE2 like bZIP transcription factor 2)
- SCN8A (sodium voltage-gated channel alpha subunit 8)
- SCO1 (synthesis of cytochrome C oxidase 1)
- EIF2B3 (eukaryotic translation initiation factor 2B subunit gamma)
- AIFM1 (apoptosis inducing factor mitochondria associated 1)
- PMPCB (peptidase, mitochondrial processing subunit beta)
- YME1L1 (YME1 like 1 ATPase)
- TREX1 (three prime repair exonuclease 1)
- FASTKD2 (FASTK mitochondrial RNA regulator 2)
- SAMHD1 (SAM and HD domain containing deoxynucleoside triphosphate triphosphohydrolase 1)
- HIBCH (3-hydroxyisobutyryl-CoA hydrolase)
- NDUFAF4 (NADH:ubiquinone oxidoreductase complex assembly factor 4)
- RRM2B (ribonucleotide reductase regulatory TP53 inducible subunit M2B)
- NDUFAF1 (NADH:ubiquinone oxidoreductase complex assembly factor 1)
- TACO1 (translational activator of cytochrome c oxidase I)
- TIMMDC1 (translocase of inner mitochondrial membrane domain containing 1)
- NDUFB11 (NADH:ubiquinone oxidoreductase subunit B11)
- TMEM70 (transmembrane protein 70)
- FOXRED1 (FAD dependent oxidoreductase domain containing 1)
- TMEM126B (transmembrane protein 126B)
- KMT2E (lysine methyltransferase 2E (inactive))
- MRPS22 (mitochondrial ribosomal protein S22)
- NDUFAF5 (NADH:ubiquinone oxidoreductase complex assembly factor 5)
- COLGALT1 (collagen beta(1-O)galactosyltransferase 1)
- CTC1 (CST telomere replication complex component 1)
- COX14 (cytochrome c oxidase assembly factor COX14)
- NDUFAF2 (NADH:ubiquinone oxidoreductase complex assembly factor 2)
- MARS2 (methionyl-tRNA synthetase 2, mitochondrial)
- COX20 (cytochrome c oxidase assembly factor COX20)
- NDUFA11 (NADH:ubiquinone oxidoreductase subunit A11)
- B3GALNT2 (beta-1,3-N-acetylgalactosaminyltransferase 2)
- NDUFS7 (NADH:ubiquinone oxidoreductase core subunit S7)
- PET100 (PET100 cytochrome c oxidase chaperone)

Score below 0.1, mostly text-mined (96):
- AARS2 (alanyl-tRNA synthetase 2, mitochondrial)
- MLC1 (modulator of VRAC current 1)
- EIF2S2 (eukaryotic translation initiation factor 2 subunit beta)
- RNASET2 (ribonuclease T2)
- HEPACAM (hepatic and glial cell adhesion molecule)
- SDHAF1 (succinate dehydrogenase complex assembly factor 1)
- GFAP (glial fibrillary acidic protein)
- ABCB6 (ATP binding cassette subfamily B member 6 (LAN blood group))
- TUBB4A (tubulin beta 4A class IVa)
- LGALS14 (galectin 14)
- APOE (apolipoprotein E)
- CSF2 (colony stimulating factor 2)
- KARS1 (lysyl-tRNA synthetase 1)
- LAMA2 (laminin subunit alpha 2)
- PSEN1 (presenilin 1)
- WARS2 (tryptophanyl tRNA synthetase 2, mitochondrial)
- DEAF1 (DEAF1 transcription factor)
- NFU1 (NFU1 iron-sulfur cluster scaffold)
- KCNT1 (potassium sodium-activated channel subfamily T member 1)
- COA7 (cytochrome c oxidase assembly factor 7)
- ISCA2 (iron-sulfur cluster assembly 2)
- AARS1 (alanyl-tRNA synthetase 1)
- ACTA2 (actin alpha 2, smooth muscle)
- ADORA2A (adenosine A2a receptor)
- JAG1 (jagged canonical Notch ligand 1)
- ABCD1 (ATP binding cassette subfamily D member 1)
- ALDH3A2 (aldehyde dehydrogenase 3 family member A2)
- C1QBP (complement C1q binding protein)
- CLCN1 (chloride voltage-gated channel 1)
- COL4A2 (collagen type IV alpha 2 chain)
- CST3 (cystatin C)
- SARDH (sarcosine dehydrogenase)
- EDN1 (endothelin 1)
- EEF1A1 (eukaryotic translation elongation factor 1 alpha 1)
- EIF2S1 (eukaryotic translation initiation factor 2 subunit alpha)
- EIF2S3 (eukaryotic translation initiation factor 2 subunit gamma)
- FMR1 (fragile X messenger ribonucleoprotein 1)
- GFPT1 (glutamine--fructose-6-phosphate transaminase 1)
- GJA1 (gap junction protein alpha 1)
- HMBS (hydroxymethylbilane synthase)
- HMGB1 (high mobility group box 1)
- IFNB1 (interferon beta 1)
- IFNG (interferon gamma)
- IL6 (interleukin 6)
- KIF5A (kinesin family member 5A)
- MANBA (mannosidase beta)
- MBP (myelin basic protein)
- MOG (myelin oligodendrocyte glycoprotein)
- MPV17 (mitochondrial inner membrane protein MPV17)
- MTR (5-methyltetrahydrofolate-homocysteine methyltransferase)
- MT-CO2 (mitochondrially encoded cytochrome c oxidase II)
- MYL2 (myosin light chain 2)
- NDUFA2 (NADH:ubiquinone oxidoreductase subunit A2)
- NDUFB8 (NADH:ubiquinone oxidoreductase subunit B8)
- NEFL (neurofilament light chain)
- PAFAH1B1 (platelet activating factor acetylhydrolase 1b regulatory subunit 1)
- PDGFB (platelet derived growth factor subunit B)
- PLP1 (proteolipid protein 1)
- PRPS1 (phosphoribosyl pyrophosphate synthetase 1)
- PTGS2 (prostaglandin-endoperoxide synthase 2)
- CCL5 (C-C motif chemokine ligand 5)
- SDHB (succinate dehydrogenase complex iron sulfur subunit B)
- SLC2A1 (solute carrier family 2 member 1)
- SLC16A2 (solute carrier family 16 member 2)
- SORD (sorbitol dehydrogenase)
- SURF1 (SURF1 cytochrome c oxidase assembly factor)
- TLR2 (toll like receptor 2)
- TUFM (Tu translation elongation factor, mitochondrial)
- VEGFA (vascular endothelial growth factor A)
- CUL4B (cullin 4B)
- DEGS1 (delta 4-desaturase, sphingolipid 1)
- ARHGEF2 (Rho/Rac guanine nucleotide exchange factor 2)
- FIG4 (FIG4 phosphoinositide 5-phosphatase)
- SCO2 (synthesis of cytochrome C oxidase 2)
- MYL9 (myosin light chain 9)
- SDS (serine dehydratase)
- POLR3A (RNA polymerase III subunit A)
- SZT2 (SZT2 subunit of KICSTOR complex)
- GLRX5 (glutaredoxin 5)
- HIKESHI (heat shock protein nuclear import factor hikeshi)
- TREM2 (triggering receptor expressed on myeloid cells 2)
- RMND1 (required for meiotic nuclear division 1 homolog)
- POLR3B (RNA polymerase III subunit B)
- SLC2A4RG (SLC2A4 regulator)
- SLC13A3 (solute carrier family 13 member 3)
- GGCT (gamma-glutamylcyclotransferase)
- DDX59 (DEAD-box helicase 59)
- SHANK3 (SH3 and multiple ankyrin repeat domains 3)
- LYRM7 (LYR motif containing 7)
- ACBD5 (acyl-CoA binding domain containing 5)
- MTFMT (mitochondrial methionyl-tRNA formyltransferase)
- SLC5A8 (solute carrier family 5 member 8)
- IBA57 (iron-sulfur cluster assembly factor IBA57)
- SLC26A5 (solute carrier family 26 member 5)
- NOTCH2NLC (notch 2 N-terminal like C)
- MTCO2P12 (MT-CO2 pseudogene 12)
